Organism: Homo sapiens
Source: PTMsigDB
Category: kinase substrate sites curated by PhosphoSitePlus

Substrates and sites (16):
- ATF2 (activating transcription factor 2): T71
- CCND3 (cyclin D3): T283
- CTNNB1 (catenin beta 1): S605
- DLG1 (discs large MAGUK scaffold protein 1): S443; T209; S158
- GYS1 (glycogen synthase 1): S723; S727; T278
- HSF1 (heat shock transcription factor 1): S307; S303; S326
- HSP90AA1 (heat shock protein 90 alpha family class A member 1): S595
- HTRA2 (HtrA serine peptidase 2): S142
- KAT5 (lysine acetyltransferase 5): T106; T158
- MAPK12 (mitogen-activated protein kinase 12): S3
- MAPT (microtubule associated protein tau): S396; S404
- MYOD1 (myogenic differentiation 1): S201; S200
- NUP62 (nucleoporin 62): T269; S272
- PTPN3 (protein tyrosine phosphatase non-receptor type 3): S459
- SREBF1 (sterol regulatory element binding transcription factor 1): S63; T426
- TP53 (tumor protein p53): S33

Kinase: P38G/MAPK12
